# cholinergic neuron

Organism: Drosophila melanogaster
Source: FlyBase phenotype annotations (phenotypic class, or the anatomical structure affected)

Any neuron (FBbt:00005106) that is capable of some acetylcholine secretion, neurotransmission (GO:0014055).

Genes whose perturbation gives this phenotype (3):
- ato (atonal): ato<1> PMID:23898199
- dati (datilografo): dati<KG02689> PMID:25291190
- SmB (Small ribonucleoprotein particle protein SmB): SmB<MI07584-GFSTF.0> (adult stage) PMID:31597093

Further genes annotated to more specific terms (159):
acj6, AGO1, amos, aop, aos, Apc, Atx2, babo, Bap55, BEAF-32, ben, bif, br, brat, brm, bsh, bsk, btv, bun, bur, CadN, caps, Cds, CG13392, CG2926,
chinmo, cno, crb, ct, Cul1, dac, Dcr-1, Delta, DIP-beta, disco, Dlic, dock, dom, drl, drosha, Dscam1, Dscam2, E(Pc), ed, Egfr, ems, eql, esc, Fas2, fd3F,
FoxP, fra, fru, fuss, fz, fz2, fzr, gl, GlyRS, gogo, Gp150, Gycalpha99B, hbs, HDAC1, heca, hh, hpo, Hr39, Hr51, hth, hts, iav, INPP5E, insc, Khc,
kirre, klar, lola, lwr, mamo, Med, meigo, melt, Met, milt, Moe, msi, msk, N, nan, Nct, NetB, Nlg4, Nmnat, Nrx-1, nub, numb, oc, orion, Oseg4,
pain, pasha, Pen, PlexA, plum, Pph13, pros, Ptth, Rab5, Raf, Rap1, Ras85D, rdgA, rdgB, rempA, rho, rno, ro, robo3, rux, sav, sca, SdhA, Sema1a, sens,
seq, sev, SMC1, smo, Smox, Snr1, Sos, spdo, spi, spt4, Spt5, sqz, ss, stan, Strip, Su(H), Sumo, svp, Tbcb, Tbcd, ThrRS, tko, Toll-6, ttk, tup,
tutl, Usp5, vam, velo, Vps4, wgn, Wnt10, Wnt5, wts

Identifier: FBbt:00007173
Parent terms: is a neuron
Child terms with annotated genes: adult cholinergic neuron (155); larval cholinergic neuron (8)
